Organism: Homo sapiens
Source: Harmonizome dataset GO Biological Process Annotations 2015
Set type: biological process

Genes (46):
KIR3DL1 RAET1E CLEC2A TUBB4B DEFA4 ULBP2 MBL2 RAET1L ULBP1 CAMP STXBP2 TUBB ALB HTN1 RAET1G CADM1 NCF1 SLAMF7 RNF19B CTSC C9 DCD HAMP CTSG CRTAM
PRDX1 LYST DEFA6 ELANE CTSH GZMB S100A12 EMP2 DEFA5 CEBPG TUSC2 MICA TREM1 MICB PTPN6 GNLY ULBP3 DEFA3 APOL1 RAB27A HTN3

Set: cell killing
Any process in an organism that results in the killing of its own cells or those of another organism, including in some cases the death of the other organism. Killing here refers to the induction of death in one cell by another cell, not cell-autonomous death due to internal or other environmental conditions. (Gene Ontology, GO_0001906)
Link: http://amigo.geneontology.org/amigo/term/GO:0001906
